lethal congenital contracture syndrome 9
Homo sapiens, Rat Genome Database disease ontology annotations

A lethal congenital contracture syndrome characterized by multiple flexion and extension contractures resulting from reduced or absent fetal movement that has material basis in homozygous mutation in the GPR126 gene on chromosome 6q24.

Identifier: DOID:0061265
Synonyms: ADGRG6-related condition; LCCS9
Parent terms: is a lethal congenital contracture syndrome
Evidence codes: IAGP association of genotype and phenotype

Genes annotated directly (1):
- ADGRG6 (adhesion G protein-coupled receptor G6): IAGP from ClinVar; IAGP from OMIM; IAGP from ClinVar PMID:25741868
